# GOMF_GAMMA_AMINOBUTYRIC_ACID_TRANSMEMBRANE_TRANSPORTER_ACTIVITY

Organism: Homo sapiens
Source: MSigDB 2026.2.Hs, GO molecular function

gamma-aminobutyric acid transmembrane transporter activity

Members (11):
- NHERF1 (NHERF family PDZ scaffold protein 1)
- SLC32A1 (solute carrier family 32 member 1)
- SLC36A1 (solute carrier family 36 member 1)
- SLC36A2 (solute carrier family 36 member 2)
- SLC6A1 (solute carrier family 6 member 1)
- SLC6A11 (solute carrier family 6 member 11)
- SLC6A12 (solute carrier family 6 member 12)
- SLC6A13 (solute carrier family 6 member 13)
- SLC6A6 (solute carrier family 6 member 6)
- SLC6A8 (solute carrier family 6 member 8)
- SLC7A14 (solute carrier family 7 member 14)

Exact source: GO:0015185
